Organism: Schizosaccharomyces pombe
Source: Gene Ontology annotations
Aspect: biological process
Evidence codes: IDA direct assay

Genes annotated directly (1):
- nuf2 (protein Nuf2): involved in, IDA (happens during meiosis I cell cycle phase) PMID:31532702

GO term: initial meiotic spindle pole body separation
The release of duplicated meiotic spindle pole bodies (SPBs).
Identifier: GO:0140456
Synonyms: initial spindle pole body separation involved in meiosis I; meiotic spindle pole body duplication
Parent terms: is a spindle pole body separation; is a meiotic cell cycle process
